# negative regulation of hematopoietic stem cell proliferation (GO:1902034)

Organism: Mus musculus
Source: miEAA, GO Annotations indirect mature

microRNAs (18):
- mmu-miR-101a-3p
- mmu-miR-101b-3p
- mmu-miR-124-3p
- mmu-miR-134-5p
- mmu-miR-144-3p
- mmu-miR-329-3p
- mmu-miR-3473c
- mmu-miR-362-3p
- mmu-miR-466d-5p
- mmu-miR-466i-3p
- mmu-miR-466i-5p
- mmu-miR-466k
- mmu-miR-466l-5p
- mmu-miR-466m-3p
- mmu-miR-466o-3p
- mmu-miR-690
- mmu-miR-883a-3p
- mmu-miR-883b-3p
